GO term: pre-B cell differentiation
Species: Macaca mulatta
Database: Gene Ontology annotations
Description: The process in which a precursor cell type acquires the specialized features of a pre-B cell. Pre-B cells follow the pro-B cell stage of immature B cell differentiation and undergo rearrangement of heavy chain V, D, and J gene segments.
Identifier: GO:0002329
Synonyms: pre-B lymphocyte differentiation
Parent terms: is a immature B cell differentiation
Child terms with annotated genes: pre-B cell allelic exclusion (3)
Aspect: biological process
Evidence codes: IEA electronic annotation

Genes annotated directly (2):
- LRRC8A (leucine rich repeat containing 8 VRAC subunit A): involved in, IEA
- ATP11C (ATPase phospholipid transporting 11C): involved in, IEA

Further genes annotated to more specific terms (3):
ATM, RAG1, RAG2
